peroxisome biogenesis disorder 9B
Mus musculus, Alliance of Genome Resources disease annotations

A peroxisomal biogenesis disorder that is characterized by the overlapping phenotypes of neonatal adrenoleukodystrophy and infantile Refsum disease and that has material basis in homozygous or compound heterozygous mutation in the PEX7 gene on chromosome 6q23.

Identifier: DOID:0081438
Synonyms: Adult Refsum Disease, 2; PBD9B; Peroxisome biogenesis disorder, complementation group 9; Peroxisome biogenesis disorder, PEX7-related, atypical
Parent terms: is a autosomal recessive disease; is a peroxisomal biogenesis disorder; is a Refsum disease
Evidence codes: IEA electronic annotation

Associated genes (1):
- Pex7 (peroxisomal biogenesis factor 7): implicated via orthology, IEA based on PEX7 (Hsa), Pex7 (Dme)
